# MMP-7-IN-2

Organism: Homo sapiens
Source: Probes & Drugs

Targets (4):
- MMP7 (matrix metallopeptidase 7): biochemical pActivity 7.8
- MMP2 (matrix metallopeptidase 2): biochemical pActivity 4.48
- MMP14 (matrix metallopeptidase 14): biochemical pActivity 4.96
- MMP12 (matrix metallopeptidase 12): biochemical pActivity 4.92
